# regulation of double-strand break repair via homologous recombination

Organism: Caenorhabditis elegans
Source: Gene Ontology annotations
Aspect: biological process
Evidence codes: IBA biological aspect of ancestor; IEA electronic annotation; IGI genetic interaction

Any process that modulates the frequency, rate or extent of the error-free repair of a double-strand break in DNA in which the broken DNA molecule is repaired using homologous sequences.

Genes annotated directly (1):
- rtel-1 (Regulator of telomere elongation helicase 1 homolog): involved in, IGI with him-6 PMID:18957201; IBA; IEA

Further genes annotated to more specific terms (4):
brc-1, brd-1, ubql-1, wapl-1

Identifier: GO:0010569
Parent terms: is a regulation of DNA recombination; is a regulation of double-strand break repair
Regulates: regulates double-strand break repair via homologous recombination
Child terms with annotated genes: positive regulation of double-strand break repair via homologous recombination (3); negative regulation of double-strand break repair via homologous recombination (1)
